Organism: Candida albicans SC5314
Source: Gene Ontology annotations
Aspect: biological process
Evidence codes: IBA biological aspect of ancestor; IEA electronic annotation

Genes annotated directly (4):
- LRG1 (Lrg1p): acts upstream of or within, IEA
- DBF2 (serine/threonine-protein kinase): acts upstream of or within, IEA
- RHO1 (Rho family GTPase): acts upstream of or within, IEA | involved in, IBA
- CAALFM_C405330CA (uncharacterized protein): acts upstream of or within, IEA

Genes annotated directly: involved in, IBA (6):
RHO2, NAA20, RAC1, CRL1, CAALFM_CR06090WA, RHO3

Further genes annotated to more specific terms (12):
ARC18, PFY1, AIP5, CAALFM_C600660CA, SSU81, CAALFM_C401950WA, CAALFM_CR01180WA, CAALFM_C206770WA, SLA1, ABP1, BZZ1, ARC15

GO term: regulation of actin cytoskeleton organization
Any process that modulates the frequency, rate or extent of the formation, arrangement of constituent parts, or disassembly of cytoskeletal structures comprising actin filaments and their associated proteins.
Identifier: GO:0032956
Synonyms: regulation of actin cytoskeleton organisation
Parent terms: is a regulation of actin filament-based process; is a regulation of cytoskeleton organization
Regulates: regulates actin cytoskeleton organization
Child terms with annotated genes: regulation of actin filament length (10); regulation of actomyosin structure organization (1); regulation of actin filament organization (12)
